hsa-miR-3197
Homo sapiens, DIANA-TarBase v9

Targets supported by HITS-CLIP (25):
ATP8A2, SAP130, ENSG00000286001, PLEC, DUSP14, USP38, ARPC1A, ENSG00000284292, TRIM24, TPST2, YTHDC1, CMIP, GNAQ, SRPK2, KDM6B, MTMR4, TNRC6C, TNRC18, MYO5B, KIAA0930, PDCD6, DCTN4, TRRAP, TMED10, SLC36A1
